# mucolipidosis type IV

Organism: Homo sapiens
Source: GenCC gene-disease validity submissions

Genes (1):
- MCOLN1 (mucolipin TRP cation channel 1): definitive (autosomal recessive, Ambry Genetics); definitive (autosomal recessive, ClinGen) PMID:10973263 PMID:11030752; strong (autosomal recessive, Genomics England PanelApp); strong (autosomal recessive, Labcorp Genetics (formerly Invitae)) PMID:9448310 PMID:11030752; 5 more

Identifier: MONDO:0009653
